Organism: Xenopus laevis
Source: Alliance of Genome Resources disease annotations
Evidence codes: IEA electronic annotation

Associated genes (2):
- lmna.L (lamin A/C L homeolog): implicated via orthology, IEA based on LMNA (Hsa)
- lmna.S (lamin A/C S homeolog): implicated via orthology, IEA based on LMNA (Hsa)

Disease: lipoatrophic diabetes mellitus
A type 2 diabetes mellitus that is characterized by severe insulin resistance and lipodystrophy.
Identifier: DOID:11712
Synonyms: FAMILIAL PARTIAL LIPODYSTROPHY 2; lipoatrophic diabetes
Parent terms: is a lipodystrophy; is a type 2 diabetes mellitus
